RNA polymerase III general transcription initiation factor activity
Dictyostelium discoideum, Gene Ontology annotations

A general transcription initiation factor activity that contributes to transcription start site selection and transcription initiation of genes transcribed by RNA polymerase III. Factors required for RNA polymerase III transcription initiation include TFIIIA, TFIIIB and TFIIIC. RNA polymerase III transcribes genes encoding short RNAs, including tRNAs, 5S rRNA, U6 snRNA, the short ncRNA component of RNases P, the mitochondrial RNA processing (MRP) RNA, the signal recognition particle SRP RNA, and in higher eukaryotes a number of micro and other small RNAs, though there is some variability across species as to whether a given small noncoding RNA is transcribed by RNA polymerase II or RNA polymerase III.

Identifier: GO:0000995
Synonyms: RNA polymerase III general initiation factor activity
Parent terms: is a general transcription initiation factor activity
Aspect: molecular function
Evidence codes: IBA biological aspect of ancestor

Genes annotated directly: enables, IBA (6):
- brf1 (TATA box-binding protein-associated factor, RNA polymerase III, subunit 2)
- DDB_G0275091 (hypothetical protein)
- DDB_G0279565 (hypothetical protein)
- DDB_G0290591 (winged helix DNA-binding domain-containing protein)
- gtf3c5 (transcription factor IIIC-epsilon subunit)
- TFIIIC3 (transcription factor IIIC-gamma subunit)
